Organism: Xenopus laevis
Source: Gene Ontology annotations
Aspect: cellular component
Evidence codes: IDA direct assay; IEA electronic annotation; IMP mutant phenotype; ISA sequence alignment; ISS sequence or structural similarity

Genes annotated directly (6):
- lmnb2.L (lamin B2 L homeolog): is active in, IMP PMID:30612743; IMP (part of retinal ganglion cell) PMID:30612743
- fgf13.L (fibroblast growth factor 13 L homeolog): located in, ISS
- app.L (amyloid beta precursor protein L homeolog): located in, ISS
- cdk5.L (cyclin-dependent kinase 5 L homeolog): located in, ISS
- irx3.L (iroquois homeobox 3 L homeolog): located in, ISA PMID:10457021
- rab7a.L (RAB7A, member RAS oncogene family L homeolog): is active in, IDA PMID:30612743; IDA (part of retinal ganglion cell) PMID:30612743

Genes annotated directly: located in, IEA (77):
- abr.L (ABR, RhoGEF and GTPase activating protein L homeolog)
- abr.S (ABR, RhoGEF and GTPase activating protein S homeolog)
- adam11.L (ADAM metallopeptidase domain 11 L homeolog)
- alcam.L (activated leukocyte cell adhesion molecule L homeolog)
- alcam.S (activated leukocyte cell adhesion molecule S homeolog)
- atat1.S (alpha tubulin acetyltransferase 1 S homeolog)
- atl1.L (atlastin GTPase 1 L homeolog)
- atl1.S (atlastin GTPase 1 S homeolog)
- atoh1.L (atonal bHLH transcription factor 1 L homeolog)
- atoh1.S (atonal bHLH transcription factor 1 S homeolog)
- bace1.L (beta-site APP-cleaving enzyme 1 L homeolog)
- bace1.S (beta-site APP-cleaving enzyme 1 S homeolog)
- bcar1.L (BCAR1, Cas family scaffold protein L homeolog)
- bcar1.S (BCAR1, Cas family scaffold protein S homeolog)
- bcr.S (BCR, RhoGEF and GTPase activating proteinS homeolog)
- bin1.L (bridging integrator 1 L homeolog)
- bin1.S (bridging integrator 1 S homeolog)
- cnr1.S (cannabinoid receptor 1 (brain) S homeolog)
- ctnna1.L (catenin alpha 1 L homeolog)
- ctnna1.S (catenin alpha 1 S homeolog)
- ctnna2.S (catenin alpha 2 S homeolog)
- dhx36.L (DEAH-box helicase 36 L homeolog)
- dhx36.S (DEAH-box helicase 36 S homeolog)
- dst.L (dystonin L homeolog)
- elavl4.L (ELAV like neuron-specific RNA binding protein 4 L homeolog)
- fam168b.S (family with sequence similarity 168 member B S homeolog)
- flrt3.L (fibronectin leucine rich transmembrane protein 3 L homeolog)
- flrt3.S (fibronectin leucine rich transmembrane protein 3 S homeolog)
- gars1.L (glycyl-tRNA synthetase 1 L homeolog)
- gars1.S (glycyl-tRNA synthetase 1 S homeolog)
- gper1.L (G protein-coupled estrogen receptor 1 L homeolog)
- gper1.S (G protein-coupled estrogen receptor 1 S homeolog)
- hdac6.L (histone deacetylase 6 L homeolog)
- htr2a.L (5-hydroxytryptamine (serotonin) receptor 2A, G protein-coupled L homeolog)
- htr2a.S (5-hydroxytryptamine (serotonin) receptor 2A, G protein-coupled S homeolog)
- ighmbp2.L (immunoglobulin mu DNA binding protein 2 L homeolog)
- kcna4.S (potassium voltage-gated channel subfamily A member 4 S homeolog)
- kcnab2.L (potassium channel, voltage gated subfamily A regulatory beta subunit 2 L homeolog)
- kcnab2.S (potassium channel, voltage gated subfamily A regulatory beta subunit 2 S homeolog)
- kcnb1.S (potassium channel, voltage gated Shab related subfamily B, member 1 S homeolog)
- klhl24.L (kelch like family member 24 L homeolog)
- l1cam.S (L1 cell adhesion molecule S homeolog)
- lrp2.L (LDL receptor related protein 2 L homeolog)
- mapk8ip3.L (mitogen-activated protein kinase 8 interacting protein 3 L homeolog)
- mycbp2.L (MYC binding protein 2, E3 ubiquitin protein ligase L homeolog)
- n4bp3.L (NEDD4 binding protein 3 L homeolog)
- n4bp3.S (NEDD4 binding protein 3 S homeolog)
- nedd9.L (neural precursor cell expressed, developmentally down-regulated 9 L homeolog)
- nedd9.S (neural precursor cell expressed, developmentally down-regulated 9 S homeolog)
- nefh.L (neurofilament heavy chain L homeolog)
- nefl.L (neurofilament light chain L homeolog)
- nefl.S (neurofilament light chain S homeolog)
- nefm.L (neurofilament medium chain L homeolog)
- nefm.S (neurofilament medium chain S homeolog)
- nfasc.S (neurofascin S homeolog)
- ngdn.L (neuroguidin L homeolog)
- nrcam.L (neuronal cell adhesion molecule L homeolog)
- nrcam.S (neuronal cell adhesion molecule S homeolog)
- oprm1.L (opioid receptor, mu 1 L homeolog)
- oprm1.S (opioid receptor, mu 1 S homeolog)
- palld.L (palladin, cytoskeletal associated protein L homeolog)
- palld.S (palladin, cytoskeletal associated protein S homeolog)
- palm.L (paralemmin L homeolog)
- palm.S (paralemmin S homeolog)
- prph.L (peripherin L homeolog)
- psen1.L (presenilin 1 L homeolog)
- ptprd.L (protein tyrosine phosphatase receptor type D L homeolog)
- ptprd.S (protein tyrosine phosphatase receptor type D S homeolog)
- ptprs.S (protein tyrosine phosphatase receptor type S S homeolog)
- scn1b.L (sodium channel, voltage gated, type I beta subunit L homeolog)
- scn1b.S (sodium channel, voltage gated, type I beta subunit S homeolog)
- slc38a7.L (solute carrier family 38 member 7 L homeolog)
- slc6a3.S (solute carrier family 6 (neurotransmitter transporter), member 3 S homeolog)
- spast.L (spastin L homeolog)
- spast.S (spastin S homeolog)
- th.S (tyrosine hydroxylase S homeolog)
- zpr1.L (ZPR1 zinc finger L homeolog)

Genes annotated directly: located in, ISS; IEA (8):
atoh7.L, atoh7.S, azin2.S, cdh2.L, ctnna2.L, fmr1.L, fmr1.S, jup.S

Further genes annotated to more specific terms (22):
abitram.S, cyth1.S, dbn1.L, dbn1.S, dpysl2.L, dpysl2.S, dpysl3.L, dpysl3.S, eps8.L, eps8.S, exoc3.L, exoc8.S, gap43.L, gap43.S, kcna2.L, lamp5.S, myo9a.S, ncmap.L, ncmap.S, stmn2.L, stmn2.S, tenm2.L

GO term: axon
The long process of a neuron that conducts nerve impulses, usually away from the cell body to the terminals and varicosities, which are sites of storage and release of neurotransmitter.
Identifier: GO:0030424
Parent terms: is a neuron projection
Child terms with annotated genes: main axon (3); distal axon (34)
